# WAY-646520

Organism: Homo sapiens
Source: Probes & Drugs

Targets (6):
- MAPT (microtubule associated protein tau): biochemical pActivity 4.6
- ALDH1A1 (aldehyde dehydrogenase 1 family member A1): biochemical pActivity 4.4
- RORC (RAR related orphan receptor C): biochemical pActivity 4.6
- AMPC: biochemical pActivity 6.2
- HTT (huntingtin): biochemical pActivity 4.45
- NPSR1 (neuropeptide S receptor 1): biochemical pActivity 5.0
